ACE2 (Homo sapiens): relations recorded in curated interaction databases (part 1 of 2)

ACE2 interacts with A1BG (BIND) [PMID 15791205]; AAMP (IntAct/BioGRID) [PMID 26186194, 28514442, 33961781]; ABCF2 (BioGRID) [PMID 36057605]; ABL1 (BIND) [PMID 15791205]; ACAT1 (BioGRID) [PMID 36057605]; ACIN1 (BioGRID) [PMID 34709727, 36057605]; ACLY (BioGRID) [PMID 36057605]; ACP1 (BioGRID) [PMID 36057605]; ACSL3 (BioGRID) [PMID 34709727]; ACTB (BioGRID) [PMID 34709727]; ACTN1 (BioGRID) [PMID 34709727, 36057605]; ACTN4 (BioGRID) [PMID 34709727]; ACTR3 (BioGRID) [PMID 34709727]; ADAR (BioGRID) [PMID 36057605]; AGFG1 (BioGRID) [PMID 34709727]; AGK (BioGRID) [PMID 34709727]; AGT (IntAct/BioGRID/HPRD) [PMID 10969042, 15283675, 33774672]; AGTR1 (BioGRID) [PMID 36564389]; AHCY (BioGRID) [PMID 36057605]; AHNAK2 (BioGRID) [PMID 34709727]; AHSG (BioGRID) [PMID 36057605]; AIMP1 (BioGRID) [PMID 36057605]; AIMP2 (BioGRID) [PMID 36057605]; ALB (IntAct/BioGRID) [PMID 10969042, 36057605]; ALCAM (BioGRID) [PMID 37499664].
ACE2 interacts with ALDH18A1 (BioGRID) [PMID 36057605]; ALDOA (BioGRID) [PMID 36584595]; ALG1 (BioGRID) [PMID 34709727]; AMBRA1 (BioGRID) [PMID 37499664]; AMOT (BioGRID) [PMID 36057605]; ANKHD1 (BioGRID) [PMID 36057605]; ANP32A (BioGRID) [PMID 36057605]; ANP32B (BioGRID) [PMID 36057605]; ANP32E (BioGRID) [PMID 36057605]; ANXA2 (BioGRID) [PMID 36057605, 36584595]; AP1B1 (BioGRID) [PMID 36057605]; AP1M1 (BioGRID) [PMID 36057605]; AP2A1 (BioGRID) [PMID 34709727]; AP2A2 (BioGRID) [PMID 34709727]; AP2M1 (IntAct/BioGRID) [PMID 33436498, 34709727]; AP3D1 (BioGRID) [PMID 36057605]; APLN (IntAct) [PMID 33774672]; APOE (BioGRID) [PMID 35915083, 36759834, 888800000766]; APP (IntAct) [PMID 34360989]; APPL1 (BioGRID) [PMID 34709727]; APPL2 (BioGRID) [PMID 34709727]; APRT (BioGRID) [PMID 36057605]; ARCN1 (BioGRID) [PMID 36057605]; ARG1 (BioGRID) [PMID 36057605]; ARHGAP1 (BioGRID) [PMID 34709727].
ACE2 interacts with ARL13B (BioGRID) [PMID 34709727]; ARPC1A (BioGRID) [PMID 34709727, 36057605]; ARPC3 (BioGRID) [PMID 34709727]; ARPC4 (BioGRID) [PMID 34709727, 36057605]; ATAD3A (BioGRID) [PMID 36057605]; ATAD3B (BioGRID) [PMID 36057605]; ATG9A (IntAct) [PMID 33436498]; ATP10D (BioGRID) [PMID 36057605]; ATP1A1 (BioGRID) [PMID 36057605, 36584595]; ATP1B3 (BioGRID) [PMID 34709727, 36584595]; ATP2A2 (BioGRID) [PMID 34709727, 36057605, 36584595]; ATP5F1A (BioGRID) [PMID 36057605]; ATP5F1B (BioGRID) [PMID 36057605]; ATP5F1C (BioGRID) [PMID 34709727, 36057605]; ATP5MK (BioGRID) [PMID 36057605]; ATP5PO (BioGRID) [PMID 36057605, 36584595]; ATP6V1B2 (BioGRID) [PMID 34709727]; ATXN2L (BioGRID) [PMID 36057605]; AZGP1 (BioGRID) [PMID 36057605]; BAIAP2 (BioGRID) [PMID 34709727]; BAIAP2L1 (BioGRID) [PMID 34709727]; BANF1 (BioGRID) [PMID 34709727]; BASP1 (BioGRID) [PMID 34709727]; BAZ1B (BioGRID) [PMID 36057605]; BCLAF1 (BioGRID) [PMID 36057605].
ACE2 interacts with BMS1 (BioGRID) [PMID 36057605]; BOP1 (BioGRID) [PMID 36057605]; BRD2 (BioGRID) [PMID 36057605]; BSG (BioGRID) [PMID 34709727, 36584595]; C15orf39 (BioGRID) [PMID 37499664]; C1orf35 (BioGRID) [PMID 36057605]; C6orf132 (BioGRID) [PMID 34709727]; C8orf33 (BioGRID) [PMID 36057605]; CABLES1 (BioGRID) [PMID 37499664]; CAD (BioGRID) [PMID 36057605]; CADM1 (BioGRID) [PMID 37499664]; CALM1 (BioGRID) [PMID 18070603, 19164471, 34709727]; CALM2 (IntAct/BioGRID) [PMID 18070603, 19164471, 34709727]; CALM3 (BioGRID) [PMID 18070603, 19164471, 34709727]; CALML5 (BioGRID) [PMID 36057605]; CAMP (BioGRID) [PMID 33849267]; CANX (BioGRID) [PMID 36057605, 36584595]; CAPRIN1 (BioGRID) [PMID 36057605]; CARM1 (BioGRID) [PMID 36057605]; CASP14 (BioGRID) [PMID 36057605]; CAT (BioGRID) [PMID 26344197, 36057605]; CBS (BioGRID) [PMID 36057605]; CBX5 (BioGRID) [PMID 34709727]; CC2D1A (BioGRID) [PMID 34709727]; CCDC120 (BioGRID) [PMID 37499664].
ACE2 interacts with CCSER2 (BioGRID) [PMID 37499664]; CCT2 (BioGRID) [PMID 36057605, 36584595]; CCT3 (BioGRID) [PMID 36057605]; CCT4 (BioGRID) [PMID 36057605]; CCT6A (BioGRID) [PMID 36057605, 36584595]; CCT7 (BioGRID) [PMID 36057605, 36584595]; CCT8 (BioGRID) [PMID 36057605, 36584595]; CD320 (BioGRID) [PMID 37499664]; CD99 (BioGRID) [PMID 36584595]; CDC40 (BioGRID) [PMID 36057605]; CDCA3 (BioGRID) [PMID 34709727]; CDH2 (BioGRID) [PMID 37499664]; CDH5 (BioGRID) [PMID 888800000972]; CDK1 (BioGRID) [PMID 36057605]; CDK6 (BioGRID) [PMID 36057605]; CDSN (BioGRID) [PMID 34168071, 36153659, 888800000219]; CFAP57 (BioGRID) [PMID 36057605]; CFL1 (BioGRID) [PMID 34709727]; CFTR (BioGRID) [PMID 888800000550]; CHAF1A (BioGRID) [PMID 37499664]; CHCHD3 (BioGRID) [PMID 34709727, 36057605]; CHD3 (BioGRID) [PMID 36057605]; CHEK1 (BioGRID) [PMID 37499664]; CHTOP (BioGRID) [PMID 36057605]; CIT (BioGRID) [PMID 31586073].
ACE2 interacts with CKAP5 (BioGRID) [PMID 37499664]; CKB (BioGRID) [PMID 36057605]; CLEC4M (IntAct) [PMID 34341769]; CLTC (BioGRID) [PMID 36057605]; CMPK1 (BioGRID) [PMID 34709727]; CNBP (BioGRID) [PMID 34709727]; CNOT1 (BioGRID) [PMID 36057605]; CNP (BioGRID) [PMID 34709727]; COPA (BioGRID) [PMID 36057605]; COPB1 (BioGRID) [PMID 36057605]; COPB2 (BioGRID) [PMID 36057605]; COTL1 (BioGRID) [PMID 36057605]; CPD (BioGRID) [PMID 34709727]; CPNE3 (BioGRID) [PMID 36057605]; CPNE8 (BioGRID) [PMID 34709727]; CREBBP (BioGRID) [PMID 37499664]; CRK (BIND) [PMID 15791205]; CRKL (BioGRID) [PMID 34709727]; CRNKL1 (BioGRID) [PMID 36057605]; CRTC3 (BioGRID) [PMID 37499664]; CRY1 (BioGRID) [PMID 37499664]; CSDE1 (BioGRID) [PMID 36057605]; CSE1L (BioGRID) [PMID 36584595]; CSF2RB (BioGRID) [PMID 36057605]; CSK (BioGRID) [PMID 36057605].
ACE2 interacts with CSN2 (IntAct) [PMID 11815627]; CSNK2B (BioGRID) [PMID 36057605]; CSRP2 (BioGRID) [PMID 36057605]; CTBP1 (BioGRID) [PMID 34709727]; CTBP2 (BioGRID) [PMID 36057605]; CTPS1 (BioGRID) [PMID 36057605]; CTSG (IntAct) [PMID 33748632]; CTSL (IntAct) [PMID 32512386, 32714113, 33774649]; CUL4B (BioGRID) [PMID 36057605]; CXCL16 (BioGRID) [PMID 37499664]; CYB5R3 (BioGRID) [PMID 34709727]; CYFIP1 (BioGRID) [PMID 36057605]; CYFIP2 (BioGRID) [PMID 34709727]; DAB2 (BioGRID) [PMID 34709727]; DBN1 (BioGRID) [PMID 36057605]; DCAF13 (BioGRID) [PMID 36057605]; DCD (BioGRID) [PMID 36057605]; DDOST (BioGRID) [PMID 34709727]; DDX1 (BioGRID) [PMID 36057605]; DDX17 (BioGRID) [PMID 34709727, 36057605]; DDX18 (BioGRID) [PMID 36057605]; DDX20 (BioGRID) [PMID 36057605]; DDX21 (BioGRID) [PMID 36057605]; DDX27 (BioGRID) [PMID 36057605]; DDX39B (BioGRID) [PMID 34709727].
ACE2 interacts with DDX3X (BioGRID) [PMID 36057605]; DDX46 (BioGRID) [PMID 36057605]; DDX5 (BioGRID) [PMID 36057605]; DDX54 (BioGRID) [PMID 36057605]; DEFA1 (BioGRID) [PMID 35792074]; DEFA1B (BioGRID) [PMID 35792074]; DEFA5 (BioGRID) [PMID 888800000008]; DEK (BioGRID) [PMID 34709727, 36057605]; DHX16 (BioGRID) [PMID 36057605]; DHX30 (BioGRID) [PMID 36057605]; DHX34 (BioGRID) [PMID 37499664]; DHX9 (BioGRID) [PMID 36057605]; DIAPH3 (BioGRID) [PMID 37499664]; DIRAS2 (BioGRID) [PMID 36057605]; DIS3 (BioGRID) [PMID 36057605]; DKC1 (BioGRID) [PMID 34709727, 36057605]; DLAT (BioGRID) [PMID 34709727]; DLEU2 (BioGRID) [PMID 28977802]; DNAJB11 (BioGRID) [PMID 36584595]; DNAJC2 (BioGRID) [PMID 36057605]; DNAJC9 (BioGRID) [PMID 34709727]; DNMT1 (BioGRID) [PMID 34709727, 36057605]; DNTTIP2 (BioGRID) [PMID 36057605]; DPM1 (BioGRID) [PMID 34709727]; DRG1 (BioGRID) [PMID 36057605].
ACE2 interacts with DSC1 (BioGRID) [PMID 36057605]; DSG1 (BioGRID) [PMID 36057605]; DSG2 (BioGRID) [PMID 36584595]; DSP (BioGRID) [PMID 36057605]; DSTN (BioGRID) [PMID 34709727]; DTL (BioGRID) [PMID 37499664]; EBNA1BP2 (BioGRID) [PMID 36057605]; ECI1 (BioGRID) [PMID 36057605]; EEA1 (BioGRID) [PMID 34709727]; EEF1A1 (BioGRID) [PMID 36584595]; EEF1A2 (BioGRID) [PMID 36584595]; EEF1B2 (BioGRID) [PMID 36057605]; EEF1D (BioGRID) [PMID 36057605]; EEF1G (BioGRID) [PMID 36057605, 36584595]; EEF2 (BioGRID) [PMID 36057605, 36584595]; EFHD1 (BioGRID) [PMID 34709727]; EFTUD2 (BioGRID) [PMID 36057605]; EIF1AY (BioGRID) [PMID 36057605]; EIF2A (BioGRID) [PMID 36057605]; EIF2S1 (BioGRID) [PMID 34709727, 36057605]; EIF2S2 (BioGRID) [PMID 36057605]; EIF2S3 (BioGRID) [PMID 36057605]; EIF3A (BioGRID) [PMID 36057605]; EIF3B (BioGRID) [PMID 36057605]; EIF3C (BioGRID) [PMID 36057605].
ACE2 interacts with EIF3D (BioGRID) [PMID 36057605]; EIF3F (IntAct) [PMID 18231581]; EIF3G (BioGRID) [PMID 36057605]; EIF3I (BioGRID) [PMID 36057605]; EIF3L (BioGRID) [PMID 36057605]; EIF4A1 (BioGRID) [PMID 36584595]; EIF4A2 (BioGRID) [PMID 36584595]; EIF4A3 (BioGRID) [PMID 36057605]; EIF4G1 (BioGRID) [PMID 36057605]; EIF4G2 (BioGRID) [PMID 36057605]; EIF5A (BioGRID) [PMID 36057605]; EIF6 (BioGRID) [PMID 36057605]; ELANE (IntAct/BioGRID) [PMID 33748632, 35792074]; ELAVL1 (BioGRID) [PMID 36057605]; EMD (BioGRID) [PMID 36057605]; ENKD1 (BioGRID) [PMID 37499664]; ENO1 (BioGRID) [PMID 36057605, 36584595]; EPB41L3 (BioGRID) [PMID 36057605]; EPN2 (BioGRID) [PMID 34709727]; EPRS1 (BioGRID) [PMID 36057605]; ERLIN2 (BioGRID) [PMID 36057605]; ERP29 (BioGRID) [PMID 36584595]; ESD (BioGRID) [PMID 36057605]; ETFA (BioGRID) [PMID 36057605]; ETFB (BioGRID) [PMID 36057605].
ACE2 interacts with EWSR1 (BioGRID) [PMID 36057605]; EXOC2 (BioGRID) [PMID 36057605]; EXOSC10 (BioGRID) [PMID 36057605]; EXPH5 (BioGRID) [PMID 36057605]; F2 (BioGRID) [PMID 36057605]; FABP5 (BioGRID) [PMID 36057605]; FAF2 (BioGRID) [PMID 36057605]; FAM83D (BioGRID) [PMID 37499664]; FAM98B (BioGRID) [PMID 36057605]; FARSB (BioGRID) [PMID 36057605]; FASN (BioGRID) [PMID 36057605]; FAU (BioGRID) [PMID 36057605]; FBL (BioGRID) [PMID 36057605]; FBXO5 (BioGRID) [PMID 37499664]; FEN1 (BioGRID) [PMID 36057605]; FHL1 (BioGRID) [PMID 36057605]; FHOD1 (BIND) [PMID 15791205]; FLG (BioGRID) [PMID 36057605]; FLG2 (BioGRID) [PMID 36057605]; FLOT2 (BioGRID) [PMID 34709727]; FRS2 (BioGRID) [PMID 34709727]; FSCN1 (BioGRID) [PMID 36057605]; FUBP3 (BioGRID) [PMID 34709727, 36057605]; FYN (IntAct) [PMID 33436498]; G3BP1 (BioGRID) [PMID 36057605].
ACE2 interacts with G6PD (BioGRID) [PMID 36057605]; GANAB (BioGRID) [PMID 36057605]; GAPDH (BioGRID) [PMID 36057605]; GAPDHS (BioGRID) [PMID 36057605]; GCC2 (BioGRID) [PMID 34709727]; GCN1 (BioGRID) [PMID 36057605]; GEMIN5 (BioGRID) [PMID 36057605]; GFAP (BioGRID) [PMID 36057605]; GGCT (BioGRID) [PMID 36057605]; GHRL (HPRD) [PMID 11815627]; GIGYF2 (BioGRID) [PMID 36057605]; GLDC (BioGRID) [PMID 36057605]; GLYATL1 (BioGRID) [PMID 37499664]; GMPS (BioGRID) [PMID 36057605]; GNAI1 (BioGRID) [PMID 34709727]; GNAI2 (BioGRID) [PMID 34709727]; GNAI3 (BioGRID) [PMID 34709727, 36057605]; GNAS (BioGRID) [PMID 34709727]; GNB2 (BioGRID) [PMID 34709727, 36057605]; GNL3 (BioGRID) [PMID 36057605]; GOLGA3 (BioGRID) [PMID 34709727]; GOLGA4 (BioGRID) [PMID 34709727]; GOLGB1 (BioGRID) [PMID 34709727]; GOPC (BioGRID) [PMID 34709727]; GORASP2 (BioGRID) [PMID 34709727].
ACE2 interacts with GPC1 (BioGRID) [PMID 36057605]; GPRIN3 (BioGRID) [PMID 34709727]; GRIPAP1 (BioGRID) [PMID 34709727]; GRM2 (IntAct) [PMID 34903715]; GSTM3 (BioGRID) [PMID 36057605]; GTF2I (BioGRID) [PMID 36057605, 37499664]; GTF2IRD1 (BioGRID) [PMID 37499664]; GTPBP2 (BioGRID) [PMID 37499664]; GTPBP4 (BioGRID) [PMID 36057605]; GTSE1 (BioGRID) [PMID 37499664]; H1-0 (BioGRID) [PMID 36057605]; H1-10 (BioGRID) [PMID 36057605]; H1-2 (BioGRID) [PMID 36057605]; H1-4 (BioGRID) [PMID 36057605]; H2AC12 (BioGRID) [PMID 36057605]; H2AC4 (BioGRID) [PMID 35792074, 36057605]; H2AC8 (BioGRID) [PMID 35792074, 36057605]; H2AX (BioGRID) [PMID 36057605]; H2AZ1 (BioGRID) [PMID 36057605]; H2BC11 (BioGRID) [PMID 36057605]; H2BC3 (BioGRID) [PMID 36057605]; H3C1 (BioGRID) [PMID 36057605]; H3C10 (BioGRID) [PMID 36057605]; H3C11 (BioGRID) [PMID 36057605]; H3C12 (BioGRID) [PMID 36057605].
ACE2 interacts with H3C13 (BioGRID) [PMID 36057605]; H3C14 (BioGRID) [PMID 36057605]; H3C15 (BioGRID) [PMID 36057605]; H3C2 (BioGRID) [PMID 36057605]; H3C3 (BioGRID) [PMID 36057605]; H3C4 (BioGRID) [PMID 36057605]; H3C6 (BioGRID) [PMID 36057605]; H3C7 (BioGRID) [PMID 36057605]; H3C8 (BioGRID) [PMID 36057605]; H4C1 (BioGRID) [PMID 36057605]; H4C11 (BioGRID) [PMID 36057605]; H4C12 (BioGRID) [PMID 36057605]; H4C13 (BioGRID) [PMID 36057605]; H4C14 (BioGRID) [PMID 36057605]; H4C15 (BioGRID) [PMID 36057605]; H4C16 (BioGRID) [PMID 36057605]; H4C2 (BioGRID) [PMID 36057605]; H4C3 (BioGRID) [PMID 36057605]; H4C4 (BioGRID) [PMID 36057605]; H4C5 (BioGRID) [PMID 36057605]; H4C6 (BioGRID) [PMID 36057605]; H4C8 (BioGRID) [PMID 36057605]; H4C9 (BioGRID) [PMID 36057605]; HACD3 (BioGRID) [PMID 34709727, 36057605, 36584595]; HADHA (BioGRID) [PMID 34709727].
ACE2 interacts with HADHB (BioGRID) [PMID 36057605]; HBA1 (BioGRID) [PMID 36057605]; HBA2 (BioGRID) [PMID 36057605]; HEATR1 (BioGRID) [PMID 36057605]; HIBADH (BioGRID) [PMID 36057605]; HINT3 (BioGRID) [PMID 37499664]; HK2 (BioGRID) [PMID 36057605]; HLA-A (BioGRID) [PMID 34709727]; HLA-C (BioGRID) [PMID 34709727]; HMGA1 (BioGRID) [PMID 36057605]; HMMR (BioGRID) [PMID 37499664]; HNRNPA0 (BioGRID) [PMID 34709727, 36057605]; HNRNPA1 (BioGRID) [PMID 36057605, 36584595]; HNRNPA1L2 (BioGRID) [PMID 36584595]; HNRNPA2B1 (BioGRID) [PMID 36584595]; HNRNPA3 (BioGRID) [PMID 36057605]; HNRNPC (BioGRID) [PMID 36057605]; HNRNPD (BioGRID) [PMID 36057605]; HNRNPF (BioGRID) [PMID 36057605]; HNRNPH1 (BioGRID) [PMID 36057605]; HNRNPH3 (BioGRID) [PMID 36057605]; HNRNPK (BioGRID) [PMID 36057605]; HNRNPL (BioGRID) [PMID 36057605]; HNRNPM (BioGRID) [PMID 36057605]; HNRNPU (BioGRID) [PMID 36057605, 36584595].
ACE2 interacts with HOXA3 (BioGRID) [PMID 36584595]; HPRT1 (BioGRID) [PMID 36057605]; HRAS (BioGRID) [PMID 30639242]; HRNR (BioGRID) [PMID 36057605]; HSD17B10 (BioGRID) [PMID 36057605]; HSD17B12 (BioGRID) [PMID 34709727]; HSP90AA1 (BioGRID) [PMID 36057605]; HSP90AB1 (BioGRID) [PMID 34709727, 36584595]; HSP90B1 (BioGRID) [PMID 34709727, 36584595]; HSPA1A (BioGRID) [PMID 36584595]; HSPA1B (BioGRID) [PMID 36584595]; HSPA4 (BioGRID) [PMID 36057605, 888800000958]; HSPA5 (IntAct/BioGRID) [PMID 33965375, 34615619, 36057605, 36584595]; HSPA6 (BioGRID) [PMID 36584595]; HSPA7 (BioGRID) [PMID 36584595]; HSPA8 (BioGRID) [PMID 36057605, 36584595]; HSPBP1 (BioGRID) [PMID 36057605]; HYOU1 (BioGRID) [PMID 36584595]; IARS1 (BioGRID) [PMID 36057605]; IDH1 (IntAct) [PMID 19924243]; IDH2 (BioGRID) [PMID 36057605]; IGF2BP1 (BioGRID) [PMID 36057605]; IGF2BP2 (BioGRID) [PMID 36057605]; IGF2BP3 (BioGRID) [PMID 36057605]; IGKV2-30 (BioGRID) [PMID 36057605].
ACE2 interacts with IGSF3 (BioGRID) [PMID 37499664]; IGSF8 (BioGRID) [PMID 37499664]; IL17D (BioGRID) [PMID 36057605]; ILF2 (BioGRID) [PMID 36057605]; IMMT (BioGRID) [PMID 34709727, 36057605]; IMPDH2 (BioGRID) [PMID 36057605]; IPO8 (BioGRID) [PMID 36057605]; IRS4 (BioGRID) [PMID 36057605]; ISYNA1 (BioGRID) [PMID 26344197]; ITGA2 (IntAct) [PMID 22523556]; ITGB1 (IntAct/BioGRID) [PMID 22523556, 36584595]; ITGB5 (IntAct) [PMID 22523556]; JAG1 (BioGRID) [PMID 37499664]; JUP (BioGRID) [PMID 36057605]; KARS1 (BioGRID) [PMID 34709727, 36057605]; KCMF1 (BioGRID) [PMID 34709727]; KCTD3 (BioGRID) [PMID 37499664]; KDM1A (IntAct/BioGRID) [PMID 34031383]; KHDRBS1 (BioGRID) [PMID 36057605]; KIF20A (BioGRID) [PMID 37499664]; KIF2A (BioGRID) [PMID 36057605]; KIF5C (BioGRID) [PMID 36057605]; KNG1 (IntAct) [PMID 33774672]; KPLCE (BioGRID) [PMID 36057605]; KPNA2 (BioGRID) [PMID 36057605].
ACE2 interacts with KPNA3 (BioGRID) [PMID 36057605]; KPNB1 (BioGRID) [PMID 36584595]; KPRP (BioGRID) [PMID 36057605]; KRI1 (BioGRID) [PMID 36057605]; KRT1 (BioGRID) [PMID 36057605]; KRT10 (BioGRID) [PMID 36057605]; KRT14 (BioGRID) [PMID 36057605]; KRT16 (BioGRID) [PMID 36057605]; KRT17 (BioGRID) [PMID 36057605]; KRT2 (BioGRID) [PMID 36057605]; KRT5 (BioGRID) [PMID 36057605]; KRT6B (BioGRID) [PMID 36057605]; KRT6C (BioGRID) [PMID 36057605]; KRT74 (BioGRID) [PMID 36057605]; KRT78 (BioGRID) [PMID 36057605]; KRT80 (BioGRID) [PMID 36057605]; KRT83 (BioGRID) [PMID 36057605]; KRT9 (BioGRID) [PMID 36057605]; KTN1 (BioGRID) [PMID 34709727]; LANCL1 (BioGRID) [PMID 34709727]; LARP1 (BioGRID) [PMID 36057605]; LARP4 (BioGRID) [PMID 36057605]; LARP7 (BioGRID) [PMID 36057605]; LARS1 (BioGRID) [PMID 36057605]; LDHB (BioGRID) [PMID 36057605].
ACE2 interacts with LDLR (BioGRID) [PMID 37499664]; LIG3 (BioGRID) [PMID 34709727]; LINC00336 (BioGRID) [PMID 36057605]; LMNA (BioGRID) [PMID 36057605]; LMNB1 (BioGRID) [PMID 36057605]; LONP1 (BioGRID) [PMID 34709727]; LONRF2 (BioGRID) [PMID 36057605]; LRPPRC (BioGRID) [PMID 36057605]; LRRC47 (BioGRID) [PMID 36057605]; LRRC59 (BioGRID) [PMID 34709727, 36057605]; LTF (BioGRID) [PMID 35628247]; LTV1 (BioGRID) [PMID 36057605]; LUC7L3 (BioGRID) [PMID 36057605]; LYN (IntAct) [PMID 33436498]; LYZ (BioGRID) [PMID 35792074, 36057605]; MACROH2A1 (BioGRID) [PMID 36057605]; MAGOHB (BioGRID) [PMID 36057605]; MAP4K3 (BioGRID) [PMID 35894122]; MARCKS (BioGRID) [PMID 36584595]; MARS1 (BioGRID) [PMID 36057605]; MAST1 (IntAct/BioGRID) [PMID 34835087, 888800000366]; MAST2 (IntAct/BioGRID) [PMID 34835087, 888800000366]; MAST3 (IntAct) [PMID 34835087]; MAT2A (BioGRID) [PMID 36057605]; MATR3 (BioGRID) [PMID 36057605].
ACE2 interacts with MB21D2 (BioGRID) [PMID 34709727]; MCM6 (BioGRID) [PMID 36057605]; MCM7 (BioGRID) [PMID 36057605]; MCM8 (BioGRID) [PMID 37499664]; MDC1 (BioGRID) [PMID 34709727]; MDH2 (BioGRID) [PMID 36584595]; MDM2 (BioGRID) [PMID 32755395]; MEMO1 (BioGRID) [PMID 36057605]; MICALL1 (BioGRID) [PMID 34709727]; MIS18A (BioGRID) [PMID 37499664]; MKI67 (BioGRID) [PMID 36057605]; MKLN1 (BioGRID) [PMID 34709727]; MMAB (BioGRID) [PMID 36057605]; MMP14 (BioGRID) [PMID 36564389]; MOXD1 (BioGRID) [PMID 37499664]; MPG (BioGRID) [PMID 37499664]; MPRIP (BioGRID) [PMID 34709727]; MRPL16 (BioGRID) [PMID 34709727]; MRPS23 (BioGRID) [PMID 36057605]; MRTO4 (BioGRID) [PMID 36057605]; MSH2 (BioGRID) [PMID 36057605]; MSH3 (BioGRID) [PMID 34709727]; MSH6 (BioGRID) [PMID 36057605]; MT-CO2 (BioGRID) [PMID 36057605]; MTA2 (BioGRID) [PMID 36057605].
ACE2 interacts with MTDH (BioGRID) [PMID 36057605]; MTHFD1 (BioGRID) [PMID 36057605]; MTHFD1L (BioGRID) [PMID 36057605]; MYBBP1A (BioGRID) [PMID 36057605]; MYH10 (BioGRID) [PMID 36057605]; MYH9 (IntAct/BioGRID) [PMID 34873039, 36057605]; MYL12A (BioGRID) [PMID 36057605]; MYL6 (BioGRID) [PMID 36057605]; MYO1B (BioGRID) [PMID 34709727]; MYO1C (BioGRID) [PMID 34709727]; MYO1D (BioGRID) [PMID 34709727]; MYO6 (BioGRID) [PMID 36057605]; NAA50 (BioGRID) [PMID 36057605]; NACA4P (BioGRID) [PMID 36057605]; NAP1L1 (BioGRID) [PMID 36057605]; NAT10 (BioGRID) [PMID 36057605]; NBEA (BioGRID) [PMID 34709727]; NCAPD2 (BioGRID) [PMID 36057605]; NCAPG (BioGRID) [PMID 36057605]; NCBP2 (BioGRID) [PMID 36057605]; NCL (BioGRID) [PMID 36057605, 36584595]; NCOA7 (BioGRID) [PMID 34709727]; NDUFA10 (BioGRID) [PMID 36057605]; NDUFA4 (BioGRID) [PMID 34709727]; NEDD4 (BioGRID) [PMID 35319335].